# MEPCE

Organism: Homo sapiens
Source: Enrichr library BioPlex 2017
Set type: proteins that physically interact with the named protein or belong to its complex
Resource: http://bioplex.hms.harvard.edu/

Genes (20):
- CDK9 (cyclin dependent kinase 9)
- CHMP3 (charged multivesicular body protein 3)
- CLK3 (CDC like kinase 3)
- HEXIM1 (HEXIM P-TEFb complex subunit 1)
- HEXIM2 (HEXIM P-TEFb complex subunit 2)
- HNRNPA1 (heterogeneous nuclear ribonucleoprotein A1)
- LSM5 (LSM5 homolog, U6 small nuclear RNA and mRNA degradation associated)
- LSM6 (LSM6 homolog, U6 small nuclear RNA and mRNA degradation associated)
- LUC7L (LUC7 like)
- LUC7L2 (LUC7 like 2, pre-mRNA splicing factor)
- PRPF3 (pre-mRNA processing factor 3)
- PRPF31 (pre-mRNA processing factor 31)
- SART3 (spliceosome associated factor 3, U4/U6 recycling protein)
- SNRNP70 (small nuclear ribonucleoprotein U1 subunit 70)
- SNRPE (small nuclear ribonucleoprotein polypeptide E)
- SNRPF (small nuclear ribonucleoprotein polypeptide F)
- SNRPG (small nuclear ribonucleoprotein polypeptide G)
- SNRPN (small nuclear ribonucleoprotein polypeptide N)
- TRA2A (transformer 2 alpha homolog)
- YTHDF1 (YTH N6-methyladenosine RNA binding protein F1)
